Organism: Homo sapiens
Source: Harmonizome dataset DisGeNET Gene-Disease Associations
Set type: disease
Association: gene-disease associations curated from genetic association studies
Measurement: genetic association by data aggregation from genome-wide association and other genetic association studies

Genes (134):
ACAD8 ADIPOQ ALDH2 ALLC AMPD1 APOE ARSD AURKB BATF2 BDNF BRCA1 BRCA2 CAPS CFP CISH CNTN3 COMT COPE CORT CRH CRHR1 CRHR2 CRP CRYBG1 CYP2B6
DCTN4 DMTN DNASE1L3 DRD2 DRD3 DRD4 DTNBP1 ESR1 F3 FAS FGF14 FLT4 FMR1 FOXD3 FZD4 GAD1 GAD2 GATA3 GPR151 GPRC6A GRIK4 GRIN2A GRM1 GRM2 GSK3B
GTF2H1 HARS1 HNRNPU HSD11B1 HTR1A HTR1B HTR2A HTR2C HTR6 ICAM1 IGF1 IGFALS IL1B IL6 KHDRBS1 KRT7 L1CAM LAMA1 LEP LGR6 LINC02210-CRHR1 LPAR3 LRRK2 LRWD1 LTBP3
MAOA MCIDAS MIF MOCOS MRGPRX1 MRGPRX3 MRGPRX4 MTHFR MXD1 NOL3 NOS1 NOS1AP NPY NR3C1 NUCB2 NUP62 OPRK1 OPRL1 OPRM1 OR2AG1 OXER1 OXTR P2RX7 PAEP PARP1
PDE4A PDGFB PKD2L1 PLXNA2 PNOC POR PPP1R2C PSMD9 PTPN5 PTS REN RPS19 SCD SCLY SERPINB2 SERPINE1 SLC45A2 SLC6A3 SLC6A4 SMC2 SMCP SMS SOD1 SQSTM1 TAC1
TAL1 THOP1 TMEM59L TNF TNIP1 TP63 TPH2 WASF2 ZC4H2

Set: Mixed Anxiety And Depressive Disorder
Link: https://www.disgenet.org/browser/0/1/0/C0338908
